Organism: Homo sapiens
Source: DisGeNET, curated associations
Class: Injury or Poisoning

Associated genes (12):
- ADORA1 (adenosine A1 receptor): score 0.30; CTD; 1 papers
- ATM (ATM serine/threonine kinase): score 0.30; CTD; 1 papers
- BMP2 (bone morphogenetic protein 2): score 0.30; CTD; 1 papers
- CCN2 (cellular communication network factor 2): score 0.30; CTD; 1 papers
- CYP2D6 (cytochrome P450 family 2 subfamily D member 6 (gene/pseudogene)): score 0.30; CTD; 1 papers
- FGF2 (fibroblast growth factor 2): score 0.30; CTD; 1 papers
- FOSB (FosB proto-oncogene, AP-1 transcription factor subunit): score 0.30; CTD; 1 papers
- MAOA (monoamine oxidase A): score 0.30; CTD; 1 papers
- MYOD1 (myogenic differentiation 1): score 0.30; CTD; 1 papers
- OGG1 (8-oxoguanine DNA glycosylase): score 0.30; CTD; 1 papers
- PON1 (paraoxonase 1): score 0.30; CTD; 2 papers
- SIGMAR1 (sigma receptor chaperone 1): score 0.30; CTD; 1 papers

Disease: Prenatal Exposure Delayed Effects
UMLS: C0033054
